Organism: Homo sapiens
Source: Enrichr library GeDiPNet 2023
Set type: genes associated with a disease
Resource: http://gedipnet.bicnirrh.res.in/

Genes (145):
AAAS, AAGAB, ABCA12, ABCC9, ACTC1, ACTN2, AKT1, ALOX12B, ALOXE3, ANKRD1, AQP5, ATP2A2, BAG3, BRAF, CAP2, CARD14, CAST, CD28, CERS3, COL14A1, COL17A1, CRYAB, CSRP3, CSTA, CTC1,
CTLA4, CTSC, DES, DKC1, DMD, DOLK, DSC2, DSG1, DSG2, DSP, ENPP1, FERMT1, FGFR2, FHL2, FKTN, GATAD1, GJA1, GJB2, GJB4, GJB6, GMPPA, HPGD, ITGB4, JUP, KANK2,
KDSR, KLHL24, KLLN, KRAS, KRT1, KRT10, KRT14, KRT16, KRT17, KRT2, KRT5, KRT6A, KRT6B, KRT6C, KRT83, KRT9, LAMA3, LAMA4, LAMB3, LAMC2, LDB3, LEMD3, LORICRIN, MAP2K1, MAP2K2,
MBTPS2, MCOLN1, MT-TS1, MYBPC3, MYH6, MYH7, MYPN, NEBL, NEXN, NHP2, NIPAL4, NLRP1, NOP10, PARN, PEPD, PERP, PIK3CA, PKP1, PLN, PNPLA1, POMP, PPCS, PRDM16, PSEN1, PSEN2,
PTEN, RAF1, RBM20, RECQL4, RHBDF2, RSPO1, RTEL1, SACK1G, SASH1, SCN5A, SDHA, SDHB, SDHC, SDHD, SEC23B, SGCD, SLCO2A1, SLURP1, SMARCAD1, SNAP29, SRD5A3, TAF1A, TAT, TCAP, TERC,
TERT, TGM1, TINF2, TMPO, TNFRSF1B, TNNC1, TNNI3, TNNT2, TP63, TPM1, TRAPPC11, TRPM4, TRPV3, TTN, TXNRD2, USB1, VCL, WNT10A, WRAP53, WWTR1

Gene list: Palmoplantar Keratoderma
